Gene list: diastema
Species: Homo sapiens
Database: Harmonizome dataset HPO Gene-Disease Associations
Description: Increased space between two adjacent teeth in the same dental arch. (Human Phenotype Ontology, HP_0000699)
Link: http://compbio.charite.de/hpoweb/showterm?id=HP:0000699
Set type: phenotype
Association: gene-phenotype associations by mapping disease genes to disease phenotypes
Measurement: association by data aggregation

Genes (7):
ALX3, ANKRD11, ATRX, CHSY1, KDM5C, MGAT2, NHS
